Organism: Homo sapiens
Source: Enrichr library DGIdb Drug Targets 2024
Set type: protein targets of a drug or compound
Resource: https://dgidb.org/

Genes (17):
CRTC1, CRTC2, MTOR, PIK3C2A, PIK3C2B, PIK3C2G, PIK3C3, PIK3CA, PIK3CB, PIK3CD, PIK3CG, PIK3R1, PIK3R2, PIK3R3, PIK3R4, PIK3R5, PIK3R6

Gene list: PKI 587
